Gene set: TG(14:0/22:6(4Z,7Z,10Z,13Z,16Z,19Z)/20:5(5Z,8Z,11Z,14Z,17Z))
Species: Homo sapiens
Database: Harmonizome dataset HMDB Metabolites of Enzymes
Link: http://www.hmdb.ca/metabolites/HMDB42927
Set type: metabolite
Association: protein-metabolite associations by manual literature curation
Measurement: association by literature curation

Genes (34):
- PNLIP (pancreatic lipase)
- CPT1A (carnitine palmitoyltransferase 1A)
- MGLL (monoglyceride lipase)
- PNPLA4 (patatin like domain 4, phospholipase and triacylglycerol lipase)
- LIPG (lipase G, endothelial type)
- APOB (apolipoprotein B)
- P4HB (prolyl 4-hydroxylase subunit beta)
- LIPA (lipase A, lysosomal acid type)
- CPT1B (carnitine palmitoyltransferase 1B)
- LIPC (lipase C, hepatic type)
- MOGAT2 (monoacylglycerol O-acyltransferase 2)
- CEL (carboxyl ester lipase)
- APOA5 (apolipoprotein A5)
- SLC27A1 (solute carrier family 27 member 1)
- APOE (apolipoprotein E)
- MOGAT3 (monoacylglycerol O-acyltransferase 3)
- PLB1 (phospholipase B1)
- PNPLA3 (patatin like domain 3, 1-acylglycerol-3-phosphate O-acyltransferase)
- APOA1 (apolipoprotein A1)
- CD36 (CD36 molecule (CD36 blood group))
- APOA4 (apolipoprotein A4)
- APOC3 (apolipoprotein C3)
- CES1 (carboxylesterase 1)
- CETP (cholesteryl ester transfer protein)
- PNLIPRP1 (pancreatic lipase related protein 1)
- PNLIPRP2 (pancreatic lipase related protein 2 (gene/pseudogene))
- DGAT1 (diacylglycerol O-acyltransferase 1)
- DGAT2 (diacylglycerol O-acyltransferase 2)
- LPL (lipoprotein lipase)
- MTTP (microsomal triglyceride transfer protein)
- LIPE (lipase E, hormone sensitive type)
- LIPF (lipase F, gastric type)
- MOGAT1 (monoacylglycerol O-acyltransferase 1)
- CPT2 (carnitine palmitoyltransferase 2)
